# hexamidine

Organism: Homo sapiens
Source: DrugCentral

Targets (5):
- F2 (coagulation factor II, thrombin): pKi 6.65; enzyme
- PLAU (plasminogen activator, urokinase): pKi 4.84; enzyme
- PRMT1 (protein arginine methyltransferase 1): pIC50 4.28; enzyme
- PRSS1 (serine protease 1): pKi 5.57; enzyme
- ST14 (ST14 transmembrane serine protease matriptase): pKi 6.03; enzyme
